GO term: cell adhesion receptor activity
Species: Canis lupus familiaris
Database: Gene Ontology annotations
Description: The binding by a cell-adhesion protein on the cell surface to an extracellular matrix component, to mediate adhesion of the cell to the external substrate or to another cell and to initiate intracellular signaling. Cell adhesion receptors include integrins and cadherins.
Identifier: GO:0004895
Parent terms: is a signaling receptor activity; is a cell adhesion mediator activity
Aspect: molecular function
Evidence codes: IEA electronic annotation

Genes annotated directly (3):
- ITGA2B (integrin subunit alpha 2b): contributes to, IEA
- ITGAL (integrin subunit alpha L): contributes to, IEA
- ITGAM (integrin subunit alpha M): contributes to, IEA
